Tc, Muscle
Mus musculus, singleCellBase

Papers: Degenerative and regenerative pathways underlying Duchenne muscular dystrophy revealed by single-nucleus RNA sequencing
Tissue: Muscle

Markers, PMID 33148801 (1):
- Mkx (mohawk homeobox)
